Organism: Dictyostelium discoideum
Source: Gene Ontology annotations
Aspect: biological process
Evidence codes: IBA biological aspect of ancestor

Genes annotated directly (3):
- DDB_G0283337 (ankyrin repeat-containing protein): involved in, IBA
- fhkD (FHA domain-containing protein): involved in, IBA
- fhkB (FHA domain-containing protein): involved in, IBA

Further genes annotated to more specific terms (12):
cut5, DDB_G0268216, DDB_G0269744, DDB_G0284139, DDB_G0284175, DDB_G0284227, DDB_G0284387, hus1, mre11, mus81, rad17, rad9

GO term: mitotic DNA damage checkpoint signaling
A signal transduction process involved in mitotic DNA damage checkpoint.
Identifier: GO:0044773
Synonyms: intracellular signaling cascade involved in mitotic DNA damage checkpoint; mitotic DNA damage checkpoint; signal transduction involved in mitotic DNA damage checkpoint
Parent terms: is a DNA damage checkpoint signaling; is a mitotic DNA integrity checkpoint signaling
Child terms with annotated genes: mitotic G2 DNA damage checkpoint signaling (3); mitotic intra-S DNA damage checkpoint signaling (9)
